Compound: CGP-53716
Species: Homo sapiens
Database: Probes & Drugs

Targets (6):
- ABL1 (ABL proto-oncogene 1, non-receptor tyrosine kinase): biochemical pActivity 5.65
- PRKCA (protein kinase C alpha): biochemical pActivity 4.14
- PDGFRB (platelet derived growth factor receptor beta): biochemical pActivity 7.0
- PDGFRA (platelet derived growth factor receptor alpha): biochemical pActivity 7.0
- BCR (BCR activator of RhoGEF and GTPase): biochemical pActivity 6.4
- EGFR (epidermal growth factor receptor): biochemical pActivity 4.19
